microRNA set: GO0033601 positive regulation of mammary gland epithelial cell proliferation
Species: Rattus norvegicus
Database: miEAA, miRWalk GO mature

microRNAs (3):
- rno-miR-15a-5p
- rno-miR-322-5p
- rno-miR-16-5p
